heparosan-N-sulfate-glucuronate 5-epimerase activity
Rattus norvegicus, Gene Ontology annotations

Catalysis of the reaction: (heparosan-N-sulfate)(n) = (heparan-N-sulfate)(n). Converts D-glucosyluronate residues to L-iduronate residues.

Identifier: GO:0047464
Synonyms: heparosan-N-sulphate-glucuronate 5-epimerase activity
Parent terms: is a racemase and epimerase activity, acting on carbohydrates and derivatives
Aspect: molecular function
Evidence codes: IBA biological aspect of ancestor; IEA electronic annotation; ISO sequence orthology

Genes annotated directly (1):
- Glce (glucuronic acid epimerase): enables, IEA; IBA; ISO
